LRRC40 (Homo sapiens): relations recorded in curated interaction databases

LRRC40 interacts with AMTN (IntAct/BioGRID) [PMID 28514442, 33961781]; AOPEP (IntAct/BioGRID) [PMID 28514442, 33961781]; APOO (BioGRID) [PMID 32877691]; AXL (IntAct/BioGRID) [PMID 35384245]; BAG1 (BioGRID) [PMID 33961781]; BAG2 (BioGRID) [PMID 33961781]; BPNT1 (BioGRID) [PMID 35831314]; C9orf78 (BioGRID) [PMID 35241646]; CBL (BioGRID) [PMID 36470425]; CCDC8 (BioGRID) [PMID 24711643]; CCP110 (IntAct) [PMID 35709258]; CDC5L (IntAct/BioGRID) [PMID 20467437]; CFTR (IntAct) [PMID 36012204]; CNOT6L (BioGRID) [PMID 33961781]; CNPY3 (IntAct/BioGRID) [PMID 26186194, 28514442, 33961781]; COP1 (BioGRID) [PMID 37689310]; DARS2 (BioGRID) [PMID 35831314]; DNAL1 (IntAct/BioGRID) [PMID 32296183]; EFHD2 (BioGRID) [PMID 35831314]; EFTUD2 (BioGRID) [PMID 28515276]; EGFR (BioGRID) [PMID 24797263]; EGLN3 (BioGRID) [PMID 26972000]; ERBB2 (IntAct/BioGRID) [PMID 35384245]; EZH2 (BioGRID) [PMID 24457600]; FAM184A (BioGRID) [PMID 33957083].
LRRC40 interacts with FHIP2B (IntAct) [PMID 34882091]; FKBP5 (IntAct/BioGRID) [PMID 25036637]; FLT3 (IntAct/BioGRID) [PMID 35384245]; FLT4 (IntAct/BioGRID) [PMID 35384245]; FSCN1 (BioGRID) [PMID 31298480]; GNB2 (BioGRID) [PMID 37689310]; GP5 (BioGRID) [PMID 33961781]; GTF2E2 (IntAct/BioGRID) [PMID 28514442, 33961781]; HDLBP (BioGRID) [PMID 36244648]; HLA-B (IntAct) [PMID 17353931]; HNF4A (BIND) [PMID 14988562]; HOOK2 (IntAct) [PMID 34882091]; HSCB (IntAct/BioGRID) [PMID 28380382]; HSPA1A (BioGRID) [PMID 33961781]; HSPA1B (BioGRID) [PMID 33961781]; HSPA2 (BioGRID) [PMID 33961781]; HSPA7 (BioGRID) [PMID 33961781]; HSPA8 (BioGRID) [PMID 33961781, 35271311]; IQCF1 (IntAct/BioGRID) [PMID 28514442]; ISLR (IntAct/BioGRID) [PMID 26186194, 28514442]; JAZF1 (IntAct) [PMID 35016035]; JUN (IntAct) [PMID 25609649]; KBTBD4 (BioGRID) [PMID 33417871]; KCTD3 (BioGRID) [PMID 22939629]; KERA (IntAct/BioGRID) [PMID 28514442].
LRRC40 interacts with LMBR1L (BioGRID) [PMID 31073040]; LRIG1 (IntAct/BioGRID) [PMID 28514442, 33961781]; LRRC23 (BioGRID) [PMID 33961781]; LRRC27 (IntAct/BioGRID) [PMID 28514442, 33961781]; LRRC57 (IntAct/BioGRID) [PMID 28514442, 33961781]; LRRK2 (IntAct) [PMID 31046837]; LUM (IntAct/BioGRID) [PMID 28514442, 33961781]; MB21D2 (BioGRID) [PMID 35831314]; MEPCE (BioGRID) [PMID 17643375, 29845934]; MRI1 (BioGRID) [PMID 22939629]; MTPN (BioGRID) [PMID 33961781]; MYC (BioGRID) [PMID 29467282]; NR2C2 (BioGRID) [PMID 30463901]; NTRK1 (BioGRID) [PMID 25921289]; PGK2 (IntAct/BioGRID) [PMID 28514442, 33961781]; PIH1D1 (BioGRID) [PMID 28515276]; PLEKHA4 (BioGRID) [PMID 31091453]; PRKN (BioGRID) [PMID 35256949, 35509820]; PRMT6 (BioGRID) [PMID 33961781]; RAF1 (BioGRID) [PMID 36244648]; RNF123 (BioGRID) [PMID 29676528]; RPL35A (BioGRID) [PMID 33961781]; RUFY1 (BioGRID) [PMID 33961781]; RUNX1 (BioGRID) [PMID 28533407]; SCRIB (BioGRID) [PMID 33961781].
LRRC40 interacts with SKP2 (IntAct/BioGRID) [PMID 28514442, 33961781]; SNW1 (IntAct/BioGRID) [PMID 20467437]; SPSB4 (BioGRID) [PMID 33961781]; STAU1 (BioGRID) [PMID 30948266]; STIP1 (BioGRID) [PMID 33239621]; STXBP1 (BioGRID) [PMID 35831314]; SUGT1 (IntAct/BioGRID) [PMID 25036637]; TBC1D4 (BioGRID) [PMID 33961781]; TIMP2 (BioGRID) [PMID 35831314]; TLR3 (BioGRID) [PMID 33961781]; TRIM67 (BioGRID) [PMID 36215168]; USP47 (IntAct/BioGRID) [PMID 28514442, 33961781]; VASN (IntAct/BioGRID) [PMID 28514442, 33961781]; ZNF215 (BioGRID) [PMID 33961781].